Organism: Homo sapiens
Source: TFLink, small- and large-scale evidence

Targets (4):
- ABCB1 (ATP binding cassette subfamily B member 1)
- MAOB (monoamine oxidase B)
- CDKN2A (cyclin dependent kinase inhibitor 2A)
- CDKN1A (cyclin dependent kinase inhibitor 1A)

Transcription factor: EAPP (E2F associated phosphoprotein)
